Organism: Homo sapiens
Source: DGIdb

Targets (5):
- GRIN1 (glutamate ionotropic receptor NMDA type subunit 1): agonist; GuideToPharmacology
- GRIN2D (glutamate ionotropic receptor NMDA type subunit 2D): agonist; GuideToPharmacology
- GRIN2B (glutamate ionotropic receptor NMDA type subunit 2B): agonist; GuideToPharmacology
- GRIN2C (glutamate ionotropic receptor NMDA type subunit 2C): agonist; GuideToPharmacology
- GRIN2A (glutamate ionotropic receptor NMDA type subunit 2A): agonist; GuideToPharmacology

Compound: HOMOQUINOLINIC ACID
